# hypomyelinating leukodystrophy 19

Organism: Rattus norvegicus
Source: Rat Genome Database disease ontology annotations
Evidence codes: ISO sequence orthology

A hypomyelinating leukodystrophy characterized by onset of transient neurologic abnormalities in early infancy with resolution within the first or second decades that has material basis in heterozygous mutation in the TMEM63A gene on chromosome 1q42.

Genes annotated directly (1):
- Tmem63a (transmembrane protein 63a): ISO from OMIM; ISO from ClinVar PMID:25741868

Identifier: DOID:0070400
Synonyms: HLD19; hypomyelinating leukodystrophy 19, transient infantile; TMEM63A-RELATED CONDITION
Parent terms: is a autosomal dominant disease; is a hypomyelinating leukodystrophy
